Organism: Xenopus tropicalis
Source: Alliance of Genome Resources disease annotations
Evidence codes: IEA electronic annotation

Associated genes (7):
- XB5745823 (uncharacterized XB5745823): implicated via orthology, IEA based on HBB (Hsa)
- hbe1.2 (hemoglobin subunit epsilon gene 2): implicated via orthology, IEA based on HBB (Hsa)
- hba1 (hemoglobin subunit alpha 1): implicated via orthology, IEA based on HBA1 (Hsa), HBA2 (Hsa)
- hbe1 (hemoglobin subunit epsilon 1): implicated via orthology, IEA based on HBB (Hsa)
- hbg2 (hemoglobin subunit gamma 2): implicated via orthology, IEA based on HBB (Hsa)
- gsr (glutathione reductase): marker via orthology, IEA based on GSR (Hsa)
- LOC101735171 (hemoglobin subunit beta-2): implicated via orthology, IEA based on HBB (Hsa)

Disease: Heinz body anemia
A congenital nonspherocytic hemolytic anemia characterized by nonspherocytic hemolytic anemia of Dacie type I with Heinz bodies seen in erythrocytes after splenectomy that has material basis in heterozygous mutation in the HBA1, HBA2 or HBB genes on chromosome 11p15.4, 16p13.3, and 16p13.3, respectively.
Identifier: DOID:0111363
Synonyms: Heinz Body Anemias; Heinz Body Hemolytic Anemia
Parent terms: is a autosomal dominant disease; is a congenital nonspherocytic hemolytic anemia
